# GO0007253 cytoplasmic sequestering of nf kappab

Organism: Mus musculus
Source: miEAA, miRWalk GO mature

microRNAs (1):
- mmu-miR-124-3p
